npBAF complex
Homo sapiens, miEAA, miRPathDB GO Cellular component mature

microRNAs (9):
hsa-miR-3202, hsa-miR-222-3p, hsa-miR-206, hsa-miR-539-3p, hsa-miR-1-3p, hsa-let-7b-5p, hsa-miR-485-3p, hsa-miR-215-5p, hsa-miR-448
